GO term: peptidyl-histidine dioxygenase activity
Species: Macaca mulatta
Database: Gene Ontology annotations
Description: Catalysis of the reaction: L-histidyl-[protein] + 2-oxoglutarate + O2 = (3S)-3-hydroxy-L-histidyl-[protein] + succinate + CO2.
Identifier: GO:0036139
Synonyms: protein-L-histidine (3S)-3-hydroxylase
Parent terms: is a 2-oxoglutarate-dependent dioxygenase activity; is a catalytic activity, acting on a protein
Aspect: molecular function
Evidence codes: IBA biological aspect of ancestor; IEA electronic annotation

Genes annotated directly (3):
- HIF1AN (hypoxia inducible factor 1 subunit alpha inhibitor): enables, IEA; IBA
- RIOX1 (ribosomal oxygenase 1): enables, IEA
- RIOX2 (ribosomal oxygenase 2): enables, IEA
